Organism: Homo sapiens
Source: miEAA, miRTarBase mature

microRNAs (32):
- hsa-miR-5692c
- hsa-miR-374a-5p
- hsa-miR-548i
- hsa-miR-548ae-5p
- hsa-miR-548d-5p
- hsa-miR-548ap-5p
- hsa-miR-548aq-5p
- hsa-miR-548b-5p
- hsa-miR-5692b
- hsa-miR-548y
- hsa-miR-548am-5p
- hsa-miR-548ar-5p
- hsa-miR-548ab
- hsa-miR-548as-5p
- hsa-miR-559
- hsa-miR-548l
- hsa-miR-548au-5p
- hsa-miR-548o-5p
- hsa-miR-548ad-5p
- hsa-miR-369-3p
- hsa-miR-548a-5p
- hsa-miR-548c-5p
- hsa-miR-548ay-5p
- hsa-miR-548j-5p
- hsa-miR-548k
- hsa-miR-548w
- hsa-miR-374b-5p
- hsa-miR-548h-5p
- hsa-miR-8054
- hsa-miR-548av-5p
- hsa-miR-548bb-5p
- hsa-miR-548ak

microRNA set: SLC9A4
